# Ube2l3

Organism: Mus musculus
Source: miEAA, NPInter mature

microRNAs (7):
- mmu-miR-5624-3p
- mmu-miR-153-3p
- mmu-miR-760-3p
- mmu-miR-448-3p
- mmu-miR-6394
- mmu-miR-7239-3p
- mmu-miR-1298-5p
